Organism: Rattus norvegicus
Source: Gene Ontology annotations
Aspect: biological process
Evidence codes: IEA electronic annotation; ISO sequence orthology

Genes annotated directly (1):
- Snca (synuclein alpha): involved in, IEA; ISO

GO term: positive regulation of SNARE complex assembly
Any process that increases the frequency, rate or extent of assembly of the SNARE complex. The SNARE complex is a protein complex involved in membrane fusion; a stable ternary complex consisting of a four-helix bundle, usually formed from one R-SNARE and three Q-SNAREs with an ionic layer sandwiched between hydrophobic layers.
Identifier: GO:0035543
Parent terms: is a positive regulation of protein-containing complex assembly; is a positive regulation of vesicle fusion; is a regulation of SNARE complex assembly
Regulates: positively regulates SNARE complex assembly
